IRF3
Homo sapiens, Harmonizome dataset JASPAR Predicted Human Transcription Factor Targets 2025

interferon regulatory factor 3. This gene encodes a member of the interferon regulatory transcription factor (IRF) family. The encoded protein is found in an inactive cytoplasmic form that upon serine/threonine phosphorylation forms a complex with CREBBP. This complex translocates to the nucleus and activates the transcription of interferons alpha and beta, as well as other interferon-induced genes. Alternatively spliced transcript variants encoding multiple isoforms have been observed for this gene. [provided by RefSeq, Nov 2011] (NCBI Entrez Gene Database, 3661)

Link: https://ncbi.nlm.nih.gov/gene/3661
Set type: transcription factor
Association: target gene-transcription factor associations predicted using known transcription factor binding site motifs
Measurement: association by computational motif search

Genes (2500):
H4C15, H3C7, ALDOB, FAM111A, PGA4, PGA5, ENPP6, CRKL, TNFSF9, HIP1R, BTN2A2, RFTN2, CCN4, TUBGCP2, DKKL1, HTR3D, LILRB1, CLEC1A, PGA3, SPDYE8, SH3BGRL, HAPLN4, ISY1-RAB43, LUZP4, GPHN,
CLEC1B, RAB10, VWC2, BCL11B, ZNF484, RPS4Y2, ANTXR2, PSMA7, CDRT4, MAP1S, TIMM17A, H2BC4, MMP12, LMO3, STPG4, PAPPA, ALAS2, NECTIN2, HMSD, CDH24, CEP44, KHDC3L, WDR89, PLAC1, LPO,
PIGB, EBF1, ZNF574, MRPL4, CRCP, CCNB3, NUMB, NEGR1, ZBTB35, CGN, ZNF521, USP26, L1TD1, CLNS1A, FLG2, OPN1MW3, CMPK2, IQGAP2, SLC39A13-AS1, RSPO3, SMAD4, MUSK, H2AC11, CD36, PCGF3,
P2RX3, REM2, EDNRB, RAB27A, PIGBOS1, MARK1, LY6E, IQCF3, TBX3, GFY, ZNF225, AOAH, ANKRD66, WDR70, ZNF30, HMGN5, GPR83, SCGB3A2, FGF14, CCNI, CRYGS, CTNNB1, CABS1, TIA1, SSX4,
NUDCD2, POTEB3, RNFT2, SPRING1, REG4, ARTN, NR4A1, PKN2, LACTB, DCTN5, PALB2, DHX38, GRWD1, STAT1, MMAB, SLC8A2, RIC3, TEKTL1, ADAMTSL1, SULT1C4, SLC26A11, ACP7, DAAM2, SSR3, OTP,
CPLX4, ALDH3A2, OMD, PCDHB10, LYPD4, DEFB115, PTMS, FAM47B, OR12D1, TYRO3, HAO1, IDS, YPEL1, AIFM2, TERF1, MAML2, GPR34, AXDND1, WFDC11, RAP1A, RNF32, PDE4DIP, PLXNA3, GRIP2, COLEC11,
C1GALT1C1, ZNF564, RAB43, SLC9A7, FAM9B, DAZAP2, LRIG3, CSP2, HOXD3, ITCH, FA2H, SPINT2, FAT4, PAFAH1B1, CDIPT, PRMT6, PCDHB15, MISP3, CDC42EP1, TMED7, COL15A1, SINHCAF, C3AR1, ZNF623, ARMCX5,
TP63, PROC, SFSWAP, COG7, SMCO1, ANTXR1, SLAMF7, GLMN, RUNX1T1, NAT8, HNRNPH2, CYYR1, IFNK, LCA5, NUBP2, TMC1, HHLA2, CRLF2, BANP, PNKD, VAX1, ASGR2, BLZF1, DBF4B, SHOX,
FNDC1, CD200, SPATA31C1, SHOC2, TGFB2, DTX2, E2F6, PDE2A, DBNDD2, H2BC14, LSM5, AVL9, TCEAL6, NXT2, F8, PI16, RSPRY1, PSME3IP1, ZNF324, TSBP1, SPDYE12, PPIAL4E, POU4F1, PTP4A1, PTRH2,
GPR101, IL3RA, HECTD2, SEPSECS, SENP8, UQCRB, SAGE1, PRL, CDY2A, RNF138, UNC45A, FOLH1, RNASE9, ZNF705B, NPY4R2, LY75-CD302, TMPRSS2, RTP4, R3HCC1, RELA, USF1, PSMA2, MRPL32, ELAVL2, BROX,
H3Y2, GATD3, REP15, GRAMD1A, F12, APH1A, NOD2, PCDHGB2, MRPL13, FAM47C, UPK3BL1, SLC35G1, TBC1D31, SLC6A4, AKNA, TP53BP1, ZNF783, ZNF488, TRIM15, LDHA, TARP, SLC11A1, ACOX3, HOMEZ, COQ5,
MTERF1, FANCM, KRT23, RPL5, GOT1L1, FOXI1, ERAP2, MAN2A2, CDC73, CADM4, FAR2, ARF6, LIG4, POLR3D, LAMC2, ITLN1, ITGB4, TSPO, CLDN23, PRDM1, RXFP3, OTX2, MYOF, SELENOP, NME7,
TENT2, KRTAP9-6, BMPR1A, ADGRB3, SDE2, OR1F1, PMM1, CSNK2A2IP, LAIR2, CD1E, POLR2H, CFLAR, CDY1, CCNB1IP1, ADAMTS5, TRIM43B, RORA, CTAGE8, ACKR4, PKIG, BYSL, MED20, GNRHR, SLC16A4, TAAR2,
CERK, OPCML, RPL15, OR4S2, SERPINA9, PI4K2B, RGMB, OLFML1, OR10G6, CCDC148, SPDYE11, WDR4, BEND2, GPR149, TFAP2D, HMMR, ARHGAP11B, EFNA5, SPEM3, TVP23C-CDRT4, SNX16, HLA-F, OR4L1, TENT5D, DDB2,
SPAG11A, SHMT2, RCOR3, CDH19, KLHL3, EEF1AKMT4-ECE2, PPARG, GNAO1, TNFSF10, KCNH8, NME8, RPP30, TNFRSF10B, ZFP14, ABCA1, IER5, DNPEP, EN1, TIRAP, ZSCAN26, SH2D3C, SHC1, MRPL24, HTR2B, TMEM174,
PAX1, SLC35F6, CENPA, TUBA3E, SDC2, SCML1, STXBP1, NIBAN2, EIF4G2, KMO, C1GALT1, E2F4, SRSF5, RCC2, RPS21-DT, TMED7-TICAM2, PUF60, MST1R, HDAC2, KCTD6, OPN3, CRISP1, COL26A1, IFITM2, IFNA1,
BABAM1, H2AC25, CIROZ, NLGN4X, VPS54, GCHFR, STK36, CAMSAP3, LINC02893, ARRDC2, GPX6, CCDC83, A4GNT, STAP1, OR4P4, XKR3, ACYP1, SLCO1B1, NBPF19, CD160, ALPK1, THOP1, FRMD4A, RCN3, IL9R,
TCEAL2, KLK10, ABHD13, NFIA, MINDY4B, RPP38, TAFA3, SERPINB10, GTF2I, KCNN1, RAB26, ANKRD2, POLK, CTAGE15, PIK3R4, GABRA6, IMPG2, FNDC3B, ALG5, SYT12, KBTBD12, BARHL1, STIMATE-MUSTN1, OR10H5, ARGFX,
LEF1, STAG2, TMEM39B, MED30, NREP, DNAJC5G, PPP1R9B, C4BPA, RMP64, SHOX2, IRF2, XRCC1, NIT2, GAL3ST4, NXF2, OR2M3, MCAT, DCAF11, OR1L8, CENPS-CORT, MRPS5, H2BC18, ZNF845, UCN2, FAM110A,
RILPL2, SURF6, LIF, GDNF, TPSB2, DMRTC2, CLEC18B, VAMP7, RNF146, PKHD1L1, PRAMEF13, SCML4, TUBD1, JAM2, APPBP2, DHDDS, ZNF791, FIGN, GJE1, PARD3, ZNF549, SC5D, FAM53B, VRK1, SIRT7,
PCDHGA4, PROM1, TMEM220, PRSS16, ATP5PB, SEMA6C, SPATA31A1, SPATA31A7, SPATA31A5, TERB2, RPS4X, WDR19, RFX4, DAO, LEPROTL1, SLC38A1, GRIA4, RERG, UCP2, TXN2, GNB5, SEPTIN8, DDX18, PDE1A, IL27,
NUDT19, OLFML2A, DMRTA1, OR4C12, STOML3, RYBP, IRF1, MICU1, BCAS2, OPTC, OCRL, CCDC70, OR2W1, KPNA5, COL4A2, HSPB2, ARHGAP11A-SCG5, ANKUB1, DIABLO, MAB21L2, H2BC11, PDHX, XAGE1A, ANGPTL7, RTL4,
NDUFA5, GRAP2, LARP1B, OPA3, GPR4, BZW2, GSG1, OR10D3, MAT2B, NTRK3, TRIM26, PCDHGB3, ERH, MXRA8, CIRBP, GCNT1, SNRNP27, STAP2, PJA1, PYHIN1, RAB23, SMIM30, OSTC, LINGO2, PLSCR4,
FEM1C, OR4F15, CRACR2A, MEIG1, CDR2L, TRIM16, POLR3H, PRRG4, PFDN4, PIGV, TMEM202, IL36RN, NKAPL, CLASP1, ZSCAN5B, ZCCHC3, PTS, NCKAP5, PDZK1, GARIN6, CDPF1, FANCI, HYKK, OR5C1, ADM,
RPL30, YWHAB, STOX1, BEST4, TMEM106B, PDCD2L, FAM90A17, FAM90A16, FAM90A9, FAM90A8, FAM90A18, RPL3L, WFDC2, DIS3L, CCDC159, MPLKIP, FBXO43, STPG2, ZKSCAN5, CCDC77, KDM5A, GRIK5, FRG2C, SPRR2E, USP53,
USP33, OR7C2, RRP15, ZBED5, PAICS, ARL11, LEUTX, CDK12, SHISAL2B, PDP2, DEUP1, KRTAP10-11, NUP54, MTRFR, SENP7, EIF3A, SPINK6, HSPBAP1, EFCAB7, COG1, COA6, DNAH6, EBLN1, OCM, CHTOP,
ZNF721, ZNF827, ERLIN2, ANKRD61, MEF2B, BORCS8-MEF2B, ATOSA, FAM90A15, FAM90A20, FAM90A5, FAM90A13, FAM90A14, FAM90A3, ZIM3, VBP1, SLC6A1, PTH2, EFCAB13, DNAJC16, CASP9, MSRB2, SENP5, MRAP2, MED31, FNDC7,
NPSR1, EEF1G, SOX14, TET2, ARID3C, DPPA3, MCRS1, PRPF40B, UGT2B17, PSMB9, PALS1, PM20D1, SLC25A53, NCOA7, MAST4, FCGR2B, FCGR2C, MMP27, ARMC8, ZSCAN10, H2AC14, CNOT2, HSD17B6, KLF16, C1D,
RAB38, CUTC, KHDRBS1, RASSF9, ETS1, VTA1, TJP3, CPNE1, MICAL2, ASIC2, OBI1, MORN3, CELA2A, STEAP2, CCDC33, OR52E6, TRAT1, STRADB, HSD11B1, ARHGEF1, MICAL3, MBLAC1, CUTA, AGTR2, MLH3,
RNF25, CAPNS1, PCDH15, ISG20L2, NRN1, TMSB10, SLC25A31, SCNN1G, ZNF474, NDUFS4, ZNF475, CATSPER2, GSC, DUSP19, ARHGAP21, TOGARAM1, ABHD16A, TSG101, PGGHG, SPA17, NMI, APOBR, MTCH2, IFT172, PBK,
PCDHA8, ST3GAL5, RPS6KB1, MAP1B, TNIP1, FOSL2, LOC102724023, PSMB1, BRWD3, RSPH4A, CD72, LDLRAD4, ZNF19, SPATA31A6, R3HDM4, MSANTD5, CASP8AP2, SLC6A20, PLIN4, IL1R2, PYDC1, ZNF213, BCO1, PCDHGA1, SLC40A1,
PRAMEF14, CFAP221, PKP4, KRR1, KRTAP5-11, MICA, MSH6, TRPC4AP, TMEM192, ZNF415, DEFB132, FBXO48, CDK1, CCNB1, ARL4A, GORAB, CDK7, RUMY4, PGAP6, HRK, ADAMTS12, TMEM244, CDC50A, ZNF354C, TP53RK,
CBLN2, TTC36, MKRN3, MTRES1, SNX27, SBF2, ZNF615, EHBP1, CTLA4, KIF20B, PIGL, TSHR, ASAP1, ERMP1, SLC18A1, SPACA3, RASSF3, NDUFV3, INTS5, BCCIP, OR6C68, CLDND1, SPDYE17, SMOX, SAXO3,
CLEC4C, CD200R1, ADAM20, KLHL24, VSIG2, CCNT2, IL31RA, RBM19, MTMR11, ECM1, RAB3GAP2, DNAJC24, DCDC1, TYW2, ATOH1, MRPL39, MFSD11, PSMD6, SLC37A3, RAB19, TAAR6, PDCD4, TYR, IQGAP1, OR2T35,
LCE1E, TTI2, RFLNB, BIRC3, KLK12, SPNS1, PRKG2, KRTAP20-2, SCN3A, BCR, COX4I1, ARHGAP19, JCHAIN, SRRM5, PLOD1, FBXO8, RPL23A, SPRR2F, ANKRD30B, NFILZ, PCNX4, ZNF562, TESK2, IL17RA, TMPRSS4,
MS4A1, TMEM268, ZNF780B, BRMS1L, PTPRG, TRMT61A, MECP2, PAFAH1B3, TTR, SPINK9, IL1B, RFPL4AL1, SLC17A4, RPS6KC1, CD163L1, PCDHB3, VAV1, OR12D2, TRPC7, NAT16, TACR1, PPAN-P2RY11, KIR2DL4, VGLL1, HOXD4,
HOMER2, NOL6, DAZ3, NUB1, BRIP1, PARP14, CDHR3, ATXN7L1, DPEP2NB, ARHGEF12, ESF1, DNAJC17, ZFYVE19, RIPOR2, CLCN3, IL4I1, FBXO40, TRAF1, HENMT1, RAB11A, TENT5A, NFAT5, PCDHA13, PLK4, WSCD2,
MED25, H2BC26, CYBB, TRAPPC10, TCF7L2, TRIP11, BPNT1, ITGB2, PTHLH, ZNF292, MMGT1, CEACAM18, TMX3, CCDC102B, TNF, IFT140, CRAMP1, FAM216A, EFCAB6, FUT5, TOMM7, GIMAP5, NUP107, MARK2, CRBN,
TNKS2, SLC13A4, LURAP1L, DCAF1, XKR8, PSMC5, ZNF48, ABCC6, LILRB4, ZC3H4, TRAPPC14, OAF, GPR42, CD52, AKR1A1, HABP2, ACP4, IFNA8, ST3GAL6, HERC3, PYURF, PIGY, N4BP2L2, EIF3CL, KIAA0232,
EIF2S3, GHITM, SLC39A9, ADAM21, COX16, SYNJ2BP, SYNJ2BP-COX16, NFKBIZ, PIK3R3, ABCA4, TGM7, TBX15, ZCCHC13, OR52W1, ZFP36, ATP8A1, GALP, ALDH4A1, KATNB1, PCDHGB1, FAF2, LTV1, KIF2A, GRM8, LGALS9C,
IBTK, SH3D19, PRODH2, CDC5L, COX17, MCTP2, DUSP21, CRTAP, TMT1A, TRPC1, ARPC3, CNTF, GRK3, LGALS14, ANGPT1, RPS4Y1, CNTNAP5, CLASRP, TCP11X1, PIAS2, SLC38A2, SRSF4, OTUD1, SCCPDH, CHAMP1,
NDUFA9, AKAP3, GALNT3, EPCAM, ATE1, PSMD7, PDAP1, BUD31, BMP3, ATP2C1, PIK3C2G, MEI4, TOX4, SCGB1A1, MEOX1, EMC4, ZNF726, TAF2, PDYN, FAM91A1, PGM2L1, DSCAM, NIBAN3, H2AZ2, STIMATE,
PCDH17, ZNF674, PRSS48, SLC1A4, NRSN2, LANCL1, NMBR, SNRPG, ZMIZ1, ADAMTS6, GNAT3, SOX30, CRIPTO3, SERPINA2, GPRC5D, CLRN1, H6PD, EFCAB9, ZNF816-ZNF321P, ZNF816, AIFM3, KCNJ10, FUT9, COX7A2L, GATA6,
KCNA4, OR8U1, CD40LG, LGALS3, ARHGEF28, ECRG4, THBS1, CCM2, PUM1, FGF9, PRAMEF8, SETD6, TNR, ZNRD2, SPDYE18, LUC7L, OTOP3, NAA35, IGFBP5, MS4A12, PCDHGA5, ABHD17B, BCAT1, NOL9, ASIC5,
CDK2, DERL1, NXPH2, TFF2, ACCSL, RPAP2, ZNF570, STARD6, MPHOSPH10, MCEE, KIF23, SLC4A4, MYF5, PSMA8, CYTH2, NMD3, PRRG3, PDPK1, ANKRD40CL, RPS7, AASDH, ZNF670, TNN, MATN1, GNPDA1,
PITRM1, APOL5, INIP, AFF3, TNNI3, OR2AP1, SMN2, SMN1, HOXB8, GTPBP8, EGR2, PPP6R1, RNF19A, FAM177B, FCSK, TMEM106A, TYROBP, ANAPC11, GCDH, DDX39B, NEK4, POLR1B, IGFLR1, METTL25B, PEX12,
MKRN2, ARPC4-TTLL3, CDH10, CSNK2A2, MORN4, CDH13, HTR3E, OR5D3, FMO4, SLC4A7, MOBP, PLK3, KLF6, SPARCL1, IGSF1, CDK16, CYP3A7-CYP3A51P, CORO7-PAM16, IL17F, UNC5D, UQCC1, CHIT1, KIRREL1, CHCHD5, GDAP2,
IL20RB, SKAP2, OOSP4A, MS4A6A, SARNP, COL21A1, RRH, RAB37, PROS1, ARL13B, CELF2, GALNT6, ORMDL2, NFE2, COPZ1, KRT12, GPC6, CHD9, PCDHGC3, LDLR, DYNC2I2, KCNV1, TBR1, CCNY, SCUBE3,
ATAD5, BNIP2, RFXANK, TSHZ3, CYP3A43, CCZ1B, IL33, GTF2IRD2B, EGFL7, AEN, PGAP1, PHF14, CLPTM1, BHMT2, MBD3L2B, PHLDB3, GDF6, PSTPIP1, AMBRA1, CTC1, CYSTM1, ZNRF2, AUP1, HTRA2, PF4,
SEC23B, CD48, OR52R1, OR4X1, CYP4Z1, SHROOM4, NR6A1, TAF11L14, BMPR1B, SPDL1, EQTN, IDO1, TEKT1, KASH5, HRNR, GP2, KCTD3, ITGB8, LGALS13, LEP, ZNF572, SMTN, TCEAL9, ETF1, HEPACAM2,
EDN1, CTTNBP2NL, SRGAP1, POF1B, MOV10L1, TAF4B, COL19A1, ABCG2, STK38, SLC24A4, ELOF1, MRS2, PFKM, NPEPPS, VPS41, CCN2, DDX24, IFI27L1, PFN2, NME9, BAG4, SNAPC1, ZNF706, MPZ, LOC101928965,
DCX, SCG2, MSX1, SKP1, VGF, TSPAN19, SF3B4, HLA-DOB, SOCS4, DPM3, NQO1, HIF1AN, FGF13, CANX, TEX53, LCE3A, CMAS, AZIN2, TBC1D22A, OR8H2, SLC52A1, RANGAP1, RPS18, GOSR1, NIP7,
PTPRZ1, NOAZFP, ASXL2, ITPR3, ZWILCH, MSANTD3, GLRA3, ZNF609, TAL1, GBA1, DEFB112, UBALD2, CHGA, DDX56, SGCZ, DMRTB1, VWCE, ACMSD, NAA15, SWI5, TMEM88, CNTN5, SERINC1, BEND5, SSTR3,
NLRP10, CNTNAP1, CCNG2, TAF13, DDOST, ZNF582, FOXP1, FZD1, USP30, DENR, ATP5MC3, TLR4, CFC1, RAB34, RPS27A, OGFOD2, IL6R, MYOCOS, NANOS2, COPS3, WDR55, OR5AK2, CWF19L2, OR56B4, SLPI,
SLCO6A1, WDR49, AP4S1, FOXD4L1, LSM8, WSB2, RNF216, KPNA2, CDH18, LYRM1, COL24A1, APCS, PRR20E, ARL14, PCDHB7, RXFP1, OR14J1, CSRNP3, PRORP, TBC1D22B, MT1A, SMIM10L2B, SPATA16, DSPP, RNASE7,
RBMX, PSMB7, SLC27A1, DYRK1A, TEAD4, TIMD4, SLC2A2, YEATS2, SAP30BP, RECQL5, ZRSR2, TOM1L1, RFPL4A, YKT6, AP1AR, SZT2, MED8, HCAR1, HOXD11, HAUS5, FANCD2, CWC15, MOGAT2, TRPC6, FKBP15,
CD19, LCE5A, BEST1, NT5E, RHD, ZNF266, HELQ, CHRNG, DHX58, MPZL2, DNAH7, SLC9C1, EXTL2, SLC30A7, CEP57L1, OCLN, OR1S1, AMPD3, SERPINB11, PJA2, NTNG2, NRG4, TMEM266, CAPN13, FUT3,
ENO2, MKKS, TMEM144, SLC35G6, MYLK3, PDHA2, PCDHGB7, SFI1, SPRR2A, FBXO38, EAF1, SECTM1, MYL1, AIMP1, PLSCR5, ACSL3, SEPTIN7, GAB4, TRPC5, CACNB3, MX1, MRPS18C, ARHGEF7, HS3ST4, SYTL2,
IRAK1BP1, OR51B2, TNNC2, SLC35D4, OR4F17, HSPA6, DEFB113, TRO, COMMD3-BMI1, DAZ1, NECTIN4, CRY2, PCMTD2, GREB1, OSBPL1A, HMHB1, KIAA2012, CYP7A1, OSTN, IGFBP6, GCA, DIP2B, PRR3, UGT3A2, ZNF681,
NDUFB4, NEK1, NOTCH1, CASC3, ZNF207, SEC14L2, KRT24, ZNF366, SLCO1C1, KRTAP6-1, TRARG1, YOD1, ZC3H13, BCAS3, EIF3C, POGLUT3, OR8J3, MAFF, SLC23A1, SATL1, ZNF711, COL25A1, LRRC37A3, OR5B12, LGALS7B,
CHLSN, OR9A2, MSANTD3-TMEFF1, MIA3, CHRNA6, MYBPC3, POLN, HAUS3, KXD1, ZFP42, IFIT1, EXOC4, RBP7, LNX2, ZDBF2, CBR4, LAMB3, PSMD14, NPL, ANKRD37, GRM5, DCAF12, CNTRL, MBOAT4, CD274,
RDH16, NBAS, NEMP2, THAP12, SEMA4D, EVA1A, IL7R, SCYGR6, DEFB4B, NRK, CSF3R, ETV7, PPM1N, PALMD, SYCP2L, INTS1, LIPF, MZT1, MYH16, YTHDC1, KIF22, PARP15, RNLS, CASR, PRIMPOL,
ELP5, BMP1, PGCKA1, PLEKHG1, ANKRD42, SGO1, ZGRF1, SELENOF, MTMR6, EXOSC9, MED13, CCDC88B, RIC8B, CCDC69, CACNG2, B4GALNT3, TBC1D19, FFAR1, ATAT1, TRIM60, CALHM5, BHLHE41, CCDC175, GNG8, MORC1,
ERAP1, FAM13B, DPP6, DGCR6L, CARD16, IL17C, SNAPIN, IYD, SCRN2, NR1I2, TARM1, ZNF836, RBM41, CILK1, RFX5, KRT40, CST7, HOMER3, FHIP1A, RPTOR, RAD51B, TM2D1, MMP28, ECM2, OR2I1,
NDUFA10, TMPO, OR8G3, UBL7, SRFBP1, APOH, CERT1, DRC11, FKBP3, VIPR1, CDC42BPA, GJD3, ELOVL3, ENTPD4, SPAG1, FAM178B, RUNX2, SSX7, INSL6, TNFRSF13B, GPX2, PIGW, ARHGAP28, GYPC, COL17A1,
KLRC4-KLRK1, OR14A16, HNRNPF, NSA2, RBMY1F, RBMY1E, RBMY1D, SPINK1, CENPVL1, OR52H1, SAMD8, MTMR9, ICE2, FAM156B, PRIM1, AGBL2, ATP6V0A2, VWA2, SNRPE, AMPD2, FTCDNL1, SNW1, SPATA24, SIX1, ATCAY,
VCF1, PHOX2A, SPRY3, POMT1, CSRP2, LRRC63, GTF3C3, MAPK8IP3, PECR, WDR36, MRNIP, PRKCQ, TMCO6, SIL1, MRLN, CACNG1, ATIC, PSMA4, ANK3, MAP4K4, RCAN2, ZFYVE1, MCMBP, SEC23IP, TGM3,
TRAF7, ASB15, TARDBP, FRMD4B, ELAC2, TLK1, TRMU, EXD2, CDH20, RIGI, ELP2, SLC39A6, FOXP2, RICTOR, COL6A3, TLR10, RRAS2, CZIB, ZNF514, PSMD4, TTBK1, ACP3, HEY1, TJP2, DROSHA,
EYA4, SPMIP4, VNN1, SSTR1, CLBA1, CRYBB1, MVP, SRSF3, PYDC5, PIK3CA, FXYD4, SSX3, ZNF79, AAK1, MAP1LC3C, TMED10, TMEM91, NENF, FKBP4, MUC7, MRPL44, NCBP2, NCBP2AS2, PEX39, NOX1,
PPP1R26, SLC16A13, PDCD1, SIGLECL1, SPINT4, ATP6V0A1, GSK3B, RANBP3L, UBA6, PZP, UBR4, CMTR2, NKTR, RUNX3, P2RY13, IER2, STX10, NFX1, ZSCAN25, VPS36, PMPCB, TMEM120B, CDC14A, CBLL1, EVI5,
RBBP6, RASIP1, DMRTC1B, PARL, BCHE, POTEC, MIPEP, ZNF772, PDCD1LG2, UEVLD, MISFA, KCNJ8, EOLA2, MUC16, PCDHA1, ZNF106, BTG2, BRDT, RPGRIP1, LZTS1, ZYG11B, SNX6, ERVFRD-1, KCNK2, HSPA4L,
TSLIG3C, MSR1, TRMT6, RNF187, ADGRF1, BTN2A1, GPR62, NAA25, CPA4, GALNTL6, SLC6A5, GUCA1B, PCDHA9, ANKRD53, MICU3, INSIG1, TRIM55, SLCO1B3-SLCO1B7, PRIM2, PEX11B, TRABD2A, IL12A, DSG4, EPB41L1, ZNF438,
ANP32E, GOSR2, AGXT2, GTF2A1, CARNS1, LANCL2, PCDH11X, PCDH11Y, CCT4, TMLHE, WDR35, GLB1L3, CATSPERB, ZNF766, ZNF519, FAM114A1, RFX3, NUBPL, VEPH1, GPC3, MKS1, HEATR5B, GPATCH11, ATXN7L3B, TMEM123,
GLRA1, ADGRL1, PCDH10, PPP1R2, CD69, RBM26, GP1BA, CYP2U1, ELMO2, SMIM31, ZNF347, MBIP, ST6GALNAC6, COQ10B, NXPH1, ZNF608, IL32, TMEM35A, R3HDM2, ZNF665, STT3A, AHNAK, PI4K2A, STAU1, CCDC185,
GPATCH8, ABCB1, ADAMTS10, PEX5L, KRTAP6-2, ELAPOR2, RIPK2, SLC35A5, PIK3CG, CAPZA3, CYB5R5, ZNF14, BCL2A1, ZNF404, CRYAB, ARHGEF6, OR51M1, NIPSNAP2, ZNF428, IFI27L2, NBPF6, CARD6, INTS2, SERPINA3, PGM1,
PCOLCE, LRRFIP2, LIMK1, LCA5L, ZNF579, PLCXD2, CKMT2, LAPTM5, PWWP3B, KCTD18, CTNNBL1, ST18, OR13C5, GSPT2, IFT70A, RBM17, GLTPD2, NFKBIB, MASP1, TMEM102, PHF10, PDE4D, HNRNPA3, ADAMTS19, HINFP,
ZMYM1, ZMYM6, PRR27, JMY, DMGDH, ADGRE3, DEFA1B, DEFA3, DEFA1, CCL14, TOMM20, OPRPN, CPAMD8, ST8SIA1, SYTL3, NAA16, NPIPB7, SMIM20, NR3C1, CTSV, GRID2, ACSM4, CD1C, WDR41, EDAR,
LOXHD1, LMNA, MEX3A, KIF3B, HFM1, OR13C2, JCAD, HROB, CACNA1D, CROT, SRPX2, ISCA2, GRIA2, OR10G4, FARSA, ARL9, CATSPERG, TRPS1, WDR3, DPPA4, DPF1, SOX11, CGGBP1, ENSA, MMS22L,
VIPAS39, DUSP18, TULP4, CD68, IFNG, OR14K1, STX17, MEAK7, AASS, NIPSNAP3B, STPG1, REDIC1, CD2, PKIB, RIMBP2, ABI2, TGFBR1, ACTG2, RTL1, HLA-DQB2, JPH3, PTDSS1, MTERF3, LRRC3B, OR8G1,
CRTC2, OR9A4, PDE3A, SPATA17, TSPAN9, UXT, UBE2D1, EIF1, AGO3, ZNF616, SRY, POLR2K, RNASE11, APOBEC3B, PWP1, FGF12, PHACTR1, KCNT2, ZNF557, MBD3L3, AMPH, DHX29, MTREX, CRYZ, TYW3,
ADGB, PLET1, NUPR1, ZNF91, PCSK1N, SEC62, FZR1, RB1, NOTCH2, SLC16A9, MMP7, NCSTN, COPA, STON1-GTF2A1L, PCDHA6, ATP1A2, EDARADD, DPP3, CWF19L1, LALBA, KRTAP9-7, HDAC1, SEC24A, ATP2B4, LRRC4C,
SLC3A2, EID1, IL33R, IL18R1, DPEP2, PAN3, HOXB2, CALM1, THSD4, GADL1, CRYBA4, TCHH, GATB, LRRIQ1, CPLX2, CSNK1E, PIK3C3, INHBC, E4F1, OR4N5, SENP1, GSX2, STK39, NVL, AKAP14,
CATSPERT, FBXL15, KLHL38, MYL12B, PPARGC1A, TIGD4, ARFIP1, CCDC90B, KRTAP4-9, LOC100996750, TMIGD2, TPH1, AMTN, SPRR2B, AGMO, CLCN7, CYS1, DDX10, KRTAP10-7, DIO2, SETD7, PAX9, KRTAP19-8, TSPAN8, COX14,
GGA1, IL17RC, GPR142, STIL, SCARA3, PI4KB, KRTAP23-1, COMMD9, PTPRC, LMTK3, RBM39, IPO4, ALDH1A1, EYS, OR5K4, SLC25A15, SMARCA5, SERPINB12, MBD3L5, RNF43, MYCBP2, GABRG1, OSTM1, NR2E1, ZC4H2,
TACC1, FMR1, TFDP2, KANSL2, GSTK1, AGAP4, ACP2, SLCO2B1, TMPRSS5, BEST3, CMC4, MCMDC2, SLITRK2, SETDB2, LPAR6, PPCDC, NAPEPLD, WNT2B, CCDC18, TM4SF18, DCDC2, FCHSD2, TNFAIP8, RALGAPA2, PSMB6,
ERLEC1, MTMR2, SPHKAP, TBXAS1, JPT1, DNAJB5, GABRA4, IQCJ, RASSF8, PIGF, SETD1B, RHOF, PACS2, BARD1, SOX4, HMGCL, IFI16, PLAT, CHEK2, PSMD1, CENPC, IL9, NDRG4, OR10A5, RABEPK,
EYA1, TUBAL3, CTSK, PDGFRL, SLC25A26, CD70, NAV3, PPRC1, SLC24A5, ZNF385D, BCL11A, ANTXRL, LRRC53, PCDHB11, ZFAND2A, ABCC10, MED23, ENPP3, RHOXF2, CYP2C8, FMC1-LUC7L2, MGARP, RNASE6, CACNA1A, MID1IP1,
PAGE2B, ZCCHC8, TNKS, TNFSF18, OAZ3, FSHB, RRAD, NBDY, RGS8, SLC31A1, CDKN3, PEMT, ID1, SRR, AGAP9, AREL1, ANKS4B, OR5T3, CNTNAP2, B3GNT7, GPATCH1, C1QTNF3, SLC34A1, LRRC66, RDM1,
PUS1, ETFDH, GHDC, PCDHA5, ADH1B, PDGFRA, BRCA2, ZAR1L, SLC4A3, PLPPR3, SESN1, AMELX, TECTB, MSRA, XPNPEP2, SLFN5, ADAMTS7, UGT1A9, RELN, IL13, TRAPPC6B, LETMD1, FNTA, CLSTN1, ZNF525,
SPAG16, DUSP14, DZIP3, LRAT, FASTKD4, POLR2E, CSTPP1, SPMIP1, ZNF575, INSL4, NSRP1, PRR23E, SPANXA2, MED28, MS4A6E, H2BC13, ACSM5, QRSL1, RTN4IP1, ANKLE1, GPRC5A, RPF1, MECOM, TDP1, TGM4,
ICAM2, MAP2K5-DT, MKI67, STK31, NELL2, HEXB, CEMIP2, IFNA10, CRACD, RINL, LINC02762, LRRK2, IFI44, KRT2, OR5M3, ZNF76, DGAT2, TINAG, EFR3A, DNAJB13, CSE1L, OR2T5, PRH2, SLC25A45, GCC1,
GBGT1, NLRP2, TAMM41, RUBCN, PCDHB5, ZNF160, ZFP36L2, ZC3H11B, IL1RAPL1, CA13, PPIAL4D, PPIAL4G, PPIAL4H, IKBKG, AP2A1, HELLS, ZNF397, SPARC, KCNN2, UBAP1L, MASTL, SNX21, OR5M1, VSTM2A, P2RX2,
H3C13, MRPS17, SEMA3E, PIMREG, MESD, RMND1, HDAC8, DEFB127, MAP4K2, GSX1, PIGU, FGB, TMPPE, GLB1, DEFB125, PRKCE, ASAH2, LRRC9, HAUS1, ATP5F1A, CLDN2, GAPDHS, LIFR, CDH11, CRTAM,
SDCBP, ASB5, OR4C11, DDAH1, IRAG1, RBCK1, FXYD5, PLCL2, OR1L1, FAM24A, NPY5R, SULF1, PNO1, CD38, SETD4, ETV5, TMEM214, SHTN1, CCL5, MDN1, REM1, RBM20, INKA2, PPM1K, PARP12,
C1QTNF6, SLC30A4, IFIH1, ARAF, GPR88, DCLRE1C, ROPN1B, MARCHF8, YIF1B, SLC18B1, DTX3L, FOXD3, SFTPA1, RHEBL1, KGD4, OR2A2, TMCO2, MYOT, DCPS, PATL2, B2M, GLT8D2, HCFC2, NT5C3A, MTBP,
CECR2, HSDL2, VIL1, GNG11, DPP4, DEFB129, SETX, GBA3, IL22, STYK1, GLUL, ATG14, MARVELD1, PPP1R11, ENPP7, NSMCE4A, CPSF6, SERPINE1, WEE2, DENND11, TSPAN1, UCK2, TMCO1, SYNPR, BORA,
DUS3L, GSTCD, ZNF92, VPS13C, HEPH, SH3GLB1, SYT6, BCS1L, CABLES1, HERC2, COIL, C2CD4A, CDK20, PSMB8, SWT1, CHRDL2, FBN1, ZNG1F, OR52B2, RANBP10, LSM11, GTF2F1, CHST10, TMA16, GLO1,
GDI2, ADA, ATF4, PHLDB2, ZNF35, OR8B2, PANX1, ZNF175, EP300, GGACT, REXO2, ADAMTS8, CAMK1G, RRP8, NAIP, ZNF322, THAP9, VDAC2, CALCOCO2, GZMA, TTLL1, MYL10, PRKAB2, TAF1C, ID4,
ADAMTS3, ERCC5, TMEM54, CFAP299, FSIP2, DEPDC1B, MAGEB3, POLRMT, MCM5, TRAPPC12, SRGN, MEIOB, INHA, HSD17B4, AGPAT2, GTF2B, GCM2, PXMP2, UBA7, CCDC141, CCNO, GNPTAB, PRDM9, DEFA6, ZNF841,
ZNF432, ZNF808, GOLGA6A, PYCARD, MTRF1, ACSM1, ZPBP2, FXR1, NEB, WEE1, ACE2, MED6, ODAD2, NOS1AP, RPS15A, NSMF, GOT2, TSPAN4, CIART, BOLA1, H2AC21, SERPINF1, SPACA7, AFF4, SUMO4
